GO term: energy homeostasis
Organism: Homo sapiens
Source: Gene Ontology annotations
Aspect: biological process
Evidence codes: IBA biological aspect of ancestor; IDA direct assay; IEA electronic annotation; IGI genetic interaction; IMP mutant phenotype; ISS sequence or structural similarity; NAS non-traceable author statement; TAS traceable author statement
Any process involved in the balance between food intake (energy input) and energy expenditure.
Identifier: GO:0097009
Parent terms: is a multicellular organismal-level homeostasis
Child terms with annotated genes: response to dietary excess (18)

Genes annotated directly (21):
- EIF4G1 (eukaryotic translation initiation factor 4 gamma 1): involved in, IMP PMID:18426977
- PPARD (peroxisome proliferator activated receptor delta): involved in, IDA (part of cellular response to nutrient levels) PMID:35675826; ISS (occurs in brown adipose tissue); IBA; IEA
- GPR82 (G protein-coupled receptor 82): involved in, IBA
- TWIST1 (twist family bHLH transcription factor 1): acts upstream of, ISS (part of energy homeostasis; occurs in brown adipose tissue)
- RRP8 (ribosomal RNA processing 8): involved in, IMP PMID:18485871
- BMP8A (bone morphogenetic protein 8a): involved in, IDA PMID:22579288
- LEP (leptin): involved in, NAS PMID:28270795; ISS; IEA
- MFSD2A (MFSD2 lysolipid transporter A, lysophospholipid): acts upstream of or within, ISS
- SIRT1 (sirtuin 1): involved in, IMP PMID:18485871
- ENHO: involved in, IDA PMID:40076990
- PRKAA1 (protein kinase AMP-activated catalytic subunit alpha 1): involved in, TAS PMID:21768291; ISS; IEA
- ALDH7A1 (aldehyde dehydrogenase 7 family member A1): involved in, IDA PMID:31492851
- PPARGC1B (PPARG coactivator 1 beta): involved in, IBA
- LEPR (leptin receptor): involved in, NAS PMID:28270795; ISS; IEA
- METRNL (meteorin like, glial cell differentiation regulator): involved in, ISS; IBA; IEA
- FOXO1 (forkhead box O1): involved in, ISS PMID:22510882
- PPRC1 (PPARG related coactivator 1): involved in, IBA
- PPARGC1A (PPARG coactivator 1 alpha): acts upstream of, ISS (occurs in brown adipose tissue) | involved in, ISS; IBA; IEA
- CRHR2 (corticotropin releasing hormone receptor 2): involved in, ISS (part of general adaptation syndrome)
- SUV39H1 (SUV39H1 histone lysine methyltransferase): involved in, IMP PMID:18485871
- AMPD2 (adenosine monophosphate deaminase 2): acts upstream of or within, IGI with SGD:S000004498 PMID:23911318 | involved in, IEA

Genes annotated directly: involved in, ISS (7):
- BMAL1 (basic helix-loop-helix ARNT like 1)
- GPBAR1 (G protein-coupled bile acid receptor 1)
- MAPK8 (mitogen-activated protein kinase 8)
- MLXIPL (MLX interacting protein like)
- PRKAA2 (protein kinase AMP-activated catalytic subunit alpha 2)
- SGIP1 (SH3GL interacting endocytic adaptor 1)
- STAT3 (signal transducer and activator of transcription 3)

Genes annotated directly: involved in, ISS; IEA (16):
- IRX3 (iroquois homeobox 3)
- PASK (PAS domain containing serine/threonine kinase)
- DLL1 (delta like canonical Notch ligand 1)
- CCDC198 (coiled-coil domain containing 198)
- NR1D2 (nuclear receptor subfamily 1 group D member 2)
- ALK (ALK receptor tyrosine kinase)
- UCN3 (urocortin 3)
- CD36 (CD36 molecule (CD36 blood group))
- SUCNR1 (succinate receptor 1)
- NR4A3 (nuclear receptor subfamily 4 group A member 3)
- MCHR1 (melanin concentrating hormone receptor 1)
- OMA1 (OMA1 zinc metallopeptidase)
- FLCN (folliculin)
- TSKU (tsukushi, small leucine rich proteoglycan)
- MRAP2 (melanocortin 2 receptor accessory protein 2)
- CEBPA (CCAAT enhancer binding protein alpha)

Genes annotated directly: involved in, IEA (8):
- ACACB (acetyl-CoA carboxylase beta)
- BCAT2 (branched chain amino acid transaminase 2)
- GDF15 (growth differentiation factor 15)
- GUCA2B (guanylate cyclase activator 2B)
- NMU (neuromedin U)
- PM20D1 (peptidase M20 domain containing 1)
- SQSTM1 (sequestosome 1)
- TRPV4 (transient receptor potential cation channel subfamily V member 4)

Complexes and other annotated entities (2):
- eNoSc complex: involved in, IMP PMID:18485871
- Obesity factor-receptor complex: involved in, NAS PMID:28270795

Further genes annotated to more specific terms (11):
APPL2 CNTN2 GFRAL HSP90AA1 RASAL2 SCT SCTR SORL1 STK39 UCP1 WNK4
